Organism: Mus musculus
Source: MSigDB 2026.2.Mm, Mammalian Phenotype Ontology

Members (112):
Rag1, Tsc22d3, Pdia6, Fbxo7, Xrcc5, Stat5b, Ptcra, Foxn1, Vav1, Nfatc1, Lcp2, Pole4, Lrrc8a, Myb, Lck, Rpl22, Kat6a, Pax1, Kmt2e, Jak1, Mcm4, Rnf8, Cd3e, Il2rg, Sh2b3,
Mcl1, Ikzf1, Aff1, Hells, E2f4, Asxl1, Nudcd3, Nfkb2, Mdm2, Spi1, Flt3l, Lrfn2, Fas, H2-Ab1, Msi2, Prkcq, Havcr1, Ccnd3, Ctla4, Dck, Gfi1, Rad50, Grap2, Tet2, Notch1,
Kitl, Rorc, Gpr15, Il7r, Rag2, Pole3, Rnf168, Dnajc11, Col10a1, Dclre1c, Fasl, Bcl11a, Ptprc, Card11, Bcl10, Nfkbia, Nckap1l, Bcl11b, Il2, Bmi1, Tpp2, Trp53bp1, Rhoh, Cd247, Bhlhe40,
Lat, Lig4, Mapk14, Il6st, Bcl2l11, Ncaph2, Tcf4, Was, Pknox1, Atm, Tle4, Pnp, Tap1, Nod2, Dnmt3b, Ccnb2, Tcf12, Zbtb1, Gata3, Cdk6, Tbata, Itk, Arhgap45, Nfkbie, Maml1,
Cd5, Syk, Zbtb7b, Cbl, Tcf3, Malt1, Prkdc, Prkch, Bcl2, Phf20, Ets1, Snrnp40

Gene set: MP_ABNORMAL_DOUBLE_NEGATIVE_T_CELL_MORPHOLOGY
any structural anomaly of the subset of T cells found in the thymus that express neither CD4 nor CD8
Exact source: MP:0002407
